# phosphatidylethanolamine acyl-chain remodeling

Organism: Xenopus tropicalis
Source: Gene Ontology annotations
Aspect: biological process
Evidence codes: IBA biological aspect of ancestor

Remodeling the acyl chains of phosphatidylethanolamine, through sequential deacylation and re-acylation reactions, to generate phosphatidylethanolamine containing different types of fatty acid acyl chains.

Genes annotated directly (3):
- LOC101732347 (membrane-bound O-acyltransferase domain-containing protein 2-like): involved in, IBA
- lpcat3 (lysophosphatidylcholine acyltransferase 3): involved in, IBA
- mboat2 (membrane bound O-acyltransferase domain containing 2): involved in, IBA

Identifier: GO:0036152
Synonyms: phosphatidylethanolamine acyl-chain remodelling
Parent terms: is a phosphatidylcholine metabolic process
